Organism: Homo sapiens
Source: Rat Genome Database disease ontology annotations
Evidence codes: IAGP association of genotype and phenotype

Genes annotated directly (1):
- TXN2 (thioredoxin 2): IAGP from ClinVar; IAGP from OMIM; IAGP from ClinVar PMID:25741868; 1 more

Disease: combined oxidative phosphorylation deficiency 29
A combined oxidative phosphorylation deficiency that has material basis in homozygous or compound heterozygous mutation in the TXN2 gene on chromosome 22q12.3.
Identifier: DOID:0111501
Synonyms: COXPD29; TXN2-RELATED CONDITION
Parent terms: is a autosomal recessive disease; is a combined oxidative phosphorylation deficiency
